Organism: Homo sapiens
Source: Harmonizome dataset GO Biological Process Annotations 2015
Set type: biological process

Genes (23):
AMELX, BMP4, CCL2, CCN2, ENG, F2, F2R, HDAC2, IHH, ITGA2, MKX, PDGFRB, RETN, RGCC, SCX, SERPINB7, SERPINF2, SUCO, TGFB1, TGFB3, UCN, UTS2, WNT4

Set: positive regulation of collagen metabolic process
Any process that increases the frequency, rate or extent of the chemical reactions and pathways resulting in the metabolism of collagen, any of a group of fibrous proteins of very high tensile strength that form the main component of connective tissue in animals. (Gene Ontology, GO_0010714)
Link: http://amigo.geneontology.org/amigo/term/GO:0010714
